Gene set: PMC6824562-pone.0224148.s008.xlsx-CR DOWN VS CS-GeneNames
Species: Homo sapiens
Database: Enrichr library Rummagene signatures
Study: PMC6824562
Set type: gene sets mined from supplementary tables of open-access papers
Resource: https://rummagene.com/

Labelled down (134):
LONP1 RPS4X GMPS DDX6 SND1 MT-CO2 TIMM44 PSMD7 HNRNPA0 DDX21 TUBA4A MYBBP1A DLAT PRDX3 SET DIAPH1 FBL RPSA C1QBP SFPQ NOP58 GSTM3 DHRS7 UQCRC2 ETFA
FASN IMMT NIPSNAP3A EIF4A1 MDH2 LAP3 ATP5F1A LMNB1 XPO7 CNDP2 SERBP1 NUCLEOLIN ALDH9A1 HSPD1 NPM1 PHGDH COXFA4 STT3A CKAP5 AK2 PSMD13 RPS15 PDHA1 PPIB NOLC1
NOP2 TRAP1 ATP6V1A CS AFG3L2 PHB2 PRDX4 ILF2 COX5B PFKM PSMD3 HNRNPD PARP1 LETM1 TKFC ATP5PB U2SURP MAPK1 SLC25A11 TBCA ILF3 IDH2 HYOU1 MATR3 SLC25A1
USO1 ETFB FKBP4 SMC1A ECHS1 FH PRKDC ATP1A1 AIMP1 NOP56 VDAC1 SF3A1 SUCLG2 GATD3 CKB FARSA CSDE1 HSD17B4 AK4 MTCH2 NIPSNAP3B SETSIP NHERF1 CAT CCT3
IMPDH2 RPL22L1 HSPB1 G3BP2 NDUFB6 RPSA2 MIA3 SORD TALDO1 DCPS STRAP ATP5F1B IDH1 NUP210 ECH1 MACROH2A1 ALDH18A1 HSD17B10 ATP5PD DLD HINT1 PARK7 AK4P3 ACAT1 CCDC124
ATP5PO YWHAE PHB1 NUMA1 PAICS STOML2 TCOF1 AIFM1 JUP
